Organism: Schizosaccharomyces pombe
Source: Gene Ontology annotations
Aspect: biological process
Evidence codes: IBA biological aspect of ancestor; IMP mutant phenotype

Genes annotated directly (2):
- ago1 (argonaute): involved in, IMP PMID:24095277
- tri1 (CAF1 family ribonuclease): involved in, IMP PMID:24095277; IBA

GO term: siRNA 3'-end processing
The process of forming the mature 3' end of a siRNA molecule.
Identifier: GO:1990432
Synonyms: siRNA 3' end processing; small interfering RNA 3'-end processing
Parent terms: is a regulatory ncRNA 3'-end processing
